Organism: Homo sapiens
Source: miEAA, Cellular miRNAome Highly expressed mature

microRNAs (14):
- hsa-let-7f-5p
- hsa-miR-26a-5p
- hsa-miR-181a-5p
- hsa-miR-99b-5p
- hsa-miR-92a-3p
- hsa-miR-30a-5p
- hsa-miR-21-5p
- hsa-miR-10b-5p
- hsa-miR-100-5p
- hsa-miR-126-5p
- hsa-miR-10a-5p
- hsa-miR-22-3p
- hsa-miR-27a-3p
- hsa-let-7a-5p

microRNA set: Highly expressed in Endothelial cell capillary
